Transcription factor: GLYR1 (glyoxylate reductase 1 homolog)
Species: Homo sapiens
Database: ChEA3, ReMap ChIP-seq library
Content: genes near the strongest ChIP-seq peaks of the factor, merged over experiments

Putative targets (1445):
RNU6-1143P, SNORA46, MIR6876, CPS1-IT1, RNA5SP340, RNU7-49P, MIR3657, SNORD53, SNORD53B, SNORD94, NAT10, SNORD92, KNTC1, RNU7-75P, RSRC2, MIRLET7F2, MIR98, RPAIN, NUP88, PCID2, RN7SL455P, RNU6-402P, SNORA23, COPB1, CUL4A,
MASTL, YME1L1, MIR4804, MIR579, SNORD8, MIR3651, SNORA84, SNORD67, IARS1, RNU6-1198P, XPO5, POLH, FNBP4, RNU6-1008P, PRKDC, MCM4, SNORD9, MIR4498, INO80-AS1, SAFB2, SAFB, SON, GART, SNORD62A, SCARNA23,
MIR6501, TPR, SNORA9B, ODR4, UBA2, ZCCHC8, PTCD3, POLR1A, SUPT16H, RBM5-AS1, RNU6-302P, CCDC47, RNU6-264P, LTAP1, UBR4, RNA5SP294, SNORA58B, UBAP2L, MIR5582, ZNF500, ANKS3, DNAAF8, SNORA49, RNU7-50P, KANSL2,
SNORD62B, DDX42, SCARNA11, MIR548AA1, SNORD111, NFX1, RNU6-375P, RNU6-1048P, RNU6-875P, SNORA19, SCARNA5, TBK1, MIR8075, RNU4-4P, BUB1B-PAK6, KHDC4, RN7SL154P, RNU6-190P, RN7SL34P, GTF2H3, EIF2B1, RNY1P13, NAV2-AS2, CHRNA10, RXFP4,
ANKRD61, NOP2, SNORD111B, CSE1L, C1QBP, CSE1L-DT, DDX55, SNORA2B, EID3, CPSF7, SDHAF2, SCARNA8, RNU6-1240P, RN7SL769P, SCARNA6, MIR6738, RBM5, DROSHA, C5orf22, MIR4742, KDM4A, RN7SL487P, RNU7-128P, RIF1, NCSTN,
RN7SL279P, SNORD11, SNORD11B, COPA, SNORA80E, EPRS1, SMIM22, SEPTIN12, SETD6, RNU6-541P, SCARNA9, CHEK1, RNU4-30P, IFFO1, AGBL2, SH3BP5-AS1, RN7SL851P, RNU7-18P, NFS1, SNORA80D, ROMO1, CCAR1, RHBDD3, NUP107, SNRNP200,
SF3B3, ANKRD54, COG4, EWSR1, UBN1, GLYR1, ROGDI, LARS1, RN7SL800P, TKFC, MIR3652, CHMP5, BAG1, GCNA, EIF3L, YIPF3, SRP72, XRCC6, DESI1, DHX9, HSP90B1, NRAS, NUP160, GAPDH, RBBP4,
USP36, WDR43, SNORA80A, RNU6-519P, TSLIG1, PEX19, DDX21, NUSAP1, OIP5, DDX46, PRMT7, SLC7A6OS, THUMPD3-AS1, MIR659, SETD5, BRWD1-IT1, RBM39, DDX5, SNRNP48, OSBP, INPP5E, RNU6-881P, RSL1D1, RNU6-900P, FASTKD3,
VWCE, PSMC2, HEATR1, MIR6886, VHLL, KPNB1, SLC35E3, POLH-AS1, S100PBP, PSMC5, DNAJC2, MAML1, POLE, EDRF1-AS1, SCARNA10, PDCD11, CEP95, PXMP2, ATP5MK, YARS1, CDC25A, BRD9, TRIP13, PCBP2-OT1, GAS2L1,
RN7SL650P, MIR6889, GLMP, NDUFAB1, NUP214, NUP155, EXOSC6, MDM2, CCNB2, TICRR, MIR6739, TOGARAM2, KIF23, MIR2116, RFWD3, MIR215, MIR194-1, C2orf68, KIFBP, TXNDC11, CMC2, HAUS6, RNU2-24P, CHD4, ANKLE2,
MIR1307, NAA25, PMPCB, LDHAL6B, CFAP141, SNORA2A, TAF1, SNORA30, SNORA25, AIMP2, TCOF1, MIR658, PMS2, BAZ1B, MIR3126, RPLP1, MIR3162, RIT1, POMT1, SNORD70, RNA5SP379, RARS1, SNORA32, COPB2, CCDC97,
PAIP1, XPOT, SNORA38B, ROPN1L, MIR3609, SNORD6, SNRPE, FTSJ3, ERP29, RNA5SP123, EARS2, AARS1, RNU4-80P, STT3A-AS1, DDX19B, LINC00641, UBFD1, ROPN1L-AS1, TMEM116, HAX1, SNORA1, TMEM186, FANCA, TARS1, MIR548AR,
CEBPZ, GEMIN5, NDUFAF7, GARS1, MIR5047, GPCPD1, KLHDC4, SNORA8, CCNT1, MED1, TCERG1, KLHL11, RNU6-218P, TMEM79, SMG5, VMP1, RNU6-415P, STT3A, TFRC, MIR3064, FZD9, NANOS1, RNU6-377P, MIR1291, SNORA2C,
RNU6-1305P, USP34, NCAPG2, UQCC6, SNORD5, MIR33A, TDG, PTRH2, PUM3, POLA1, SNORA18, IDI2-AS1, CDK12, MIR6826, CENPP, MIR1304, ST3GAL3, TMED2, MIR6758, HNRNPUL1, NOL8, MIR6766, RNU6-291P, TMEM216, SMC3,
SPIRE2, RNU6-998P, MAN2C1, TSACC, CIAO1, POLR3A, TOP2A, NVL, TMEM127, BLTP2, EIF2AK1, EXO1, ZNF207, MIR632, ECT2, NUP205, CENPN, SMU1, LRRC73, NSUN2, TXNDC5, C17orf75, SRD5A1, ST13, XPNPEP3,
PCBP2, RN7SL168P, RNA5SP68, EIF3A, SNORA40, GTF3C4, NOL11, LYRM2, RNU6-1043P, MIR558, EXOSC10, IDI2, PSMB1, DDX31, VPS26B, TBP, RNU6-1164P, EDRF1, ITPRIPL1, RN7SL23P, CEP295, POLR1B, SFSWAP, MIR7705, SKP2,
LMBRD2, POLR1C, TNS2, ABCC2, FUBP1, GNL2, CYTH1, DNAJB4, SUPT6H, SDF2, MRPL22, KIF20A, BRD8, DDB1, CTH, GIPC2, SRGAP3, TAF1D, PRP4K, TRRAP, ARHGAP9, MIR6857, MIR378H, MIR4443, XRCC5,
NCAPD3, MED17, THUMPD3, OCLM, POLG2, RN7SL81P, HP1BP3, CSDE1, MCM3AP, YBEY, PRC1-AS1, KDM4A-AS1, EIF4B, OGT, RNU6-105P, BUB1B, C9orf163, MRPL47, RN7SL192P, NDUFB5, SH2D5, RN7SL220P, SEC16A, DDX17, NCBP1,
ALG5, LMO7DN, PGAM5, TSTD2, AFAP1-AS1, RRAGA, SAXO1, SLC25A17, NUDT5, CDC123, UQCRC2, PABIR3, VPS33A, WTIP, SF3A3, SRCAP, PDCD2L, RNU6-916P, RNU6-1262P, MIR16-2, GCN1, RNU6-510P, MIR15B, HMCES, PABIR2,
NCAPH, SNORD63, RNU2-37P, CHADL, RNU7-180P, RBBP7, RUVBL1-AS1, EIF2S2, RNU6-975P, YEATS2-AS1, SNORD63B, HLTF-AS1, STIL, LDLR, RNA5SP375, EXOSC8, SPTAN1, RN7SKP64, PIBF1, MIR616, DIS3, NUDT21, AKAP5, HLTF, SYNCRIP,
PRPF38A, SMYD4, ORC1, CTPS1, OGFOD1, CAPRIN1, CCDC17, CDC16, RPS24, ZSCAN29, PRPF3, PAXBP1, PLAC1, RNA5SP33, DHX33, COMMD1, CCT4, MTO1, WDR70, EPCIP-AS1, PGAP2, RNU6-387P, CDCA2, COPG1, HIF1A-AS2,
NUP98, DNAJB7, C5orf24, TUBB1, SF3B1, NR2C1, ATMIN, PLAC8L1, RPA1, CNIH3, EIF2S3, KCTD9, MIR553, PATL1, MIR580, DDIT3, FBLL1, LRPPRC, SRRM1, MBD6, GTPBP4, CTSZ, DNAJA1, RN7SKP202, APTX,
SLFNL1-AS1, RANGAP1, RPL36, MIR4502, RN7SL827P, TMEM150A, GTF2A2, ARPC1B, DNALI1, UTP6, BAZ2A, INO80, WDR76, MDM4, ATP5F1E, GPR151, SAG, GFPT1, CLTA, RNA5SP195, PSMD4, GGA2, TUBGCP4, USP39, ARL6IP1,
MFAP1, TSPAN10, RNU6-937P, GNRH1, RNU4-48P, C5orf34, NAV2-AS1, IARS2, LUC7L, MRPS25, ZNF143, TMEM265, ATOX1, NOP58, ANKRD26, RNA5SP441, PMM2, MRPL51, FHL3, DNAJC21, FARP2, KIF5B, PABPC1, ACTL6A, GLG1,
BNIP2, WDR3, IFT80, CGAS, XPO1, ZBED6, GDAP2, IL34, NCAPD2, GSPT1, WDR26, NUP85, RNU4-44P, ALDH18A1, SNX8, RNA5SP74, RNU6-476P, DRAIC, SERF2, THAP9, RNU4-6P, EIF3B, ELL3, STRADA, ANP32B,
MIR4766, RRM1-AS1, SNORD97, SMC4, BKGD, FAM8A1, TBKBP1, SBNO1, MIR8072, RAB35, UTP11, TTC36, UTP18, SNIP1, THAP9-AS1, ZC3H11A, DONSON, OPN1SW, MBTD1, TSEN2, POP5, RNA5SP129, SEC31A, G3BP1, AHCTF1,
ACAT2, HSPA9, ANAPC7, MLH1, PRR13, SERBP1, POLG, KDSR, SOD2-OT1, SNORD59A, EPM2AIP1, SERINC4, NDUFAF5, ESF1, RNU6-918P, PRC1, SPMIP11, HNRNPU, BUB1, RN7SL405P, MIR320B2, HYPK, RTCA, ZC3H7A, EIF3D,
ETF1, CCT2, MIR3122, RTCA-AS1, DSP, TEX56P, CHCHD5, MIR1282, FICD, ATP5F1B, TPX2, ZACN, RNU2-35P, MIR3913-1, LRRC37B, SPAG5, RNU6-584P, FHIP2A, BPNT1, COPRS, MIR6856, P4HTM, GRAMD2A, PRG4, DEK,
CCT8, CAGE1, MATR3, SPAG5-AS1, XPA, PAIP2, SIL1, RNA5SP437, RIOK1, PAQR6, FAXDC2, SRP68, STMP1, IPO7, RAD1, RNU6-757P, RNU6-780P, YBX3, ATP2A2, TPM3, MCM3AP-AS1, TRAFD1, SETX, RASL10A, LINC00668,
RRP1B, WDR4, HSF2BP, ELP2, NDUFV3, MIR186, NDC1, SLC39A6, RNU6-233P, COX15, MAP6D1, LSS, NOC3L, HSPA4, LMO7DN-IT1, FOXRED2, KDELR3, API5, URB1, RCCD1, DRG1, MIR3175, URB1-DT, RNU6-314P, MIR6505,
SOD2, SLC30A10, SYNC, EIF4G2, FAM234A, MRTO4, YBX1, EMC1, SMNDC1, MIR190B, RAPSN, CNOT8, CALU, RNU7-110P, RNU7-171P, WDR25, RRM1, MIR6757, PAICS, HMGCR, TMEM130, RPLP0, CERS2, MICALL1, P2RX2,
PXN-AS1, PPAT, HSD11B1L, DCAF8, SHISA8, RN7SL825P, RNU6-539P, GALR2, RNU6-130P, SNRNP40, WARS1, SRM, NDC80, METTL4, CYP51A1-AS1, INTS10, PCSK9, ZCCHC17, MICOS13, SEC61A1, INTS2, RN7SL182P, DHX8, SNAPC1, ADSL,
TMEM25, EGOT, SETDB1, MAPKBP1, MAP3K7CL, LCT, NOM1, UPF3A, RN7SL432P, SNORA20, RIBC1, SMC1A, SGSM3, RNU6-341P, MCM6, SNORA55, BRIX1, RBM25, HNRNPM, FBXL20, FAM161A, LGALS8-AS1, CCT5, ATPSCKMT, CFAP90,
PAXBP1-AS1, MIR6788, CALHM2, SYNJ1, PALB2, BCAR4, DCTN5, ELP1, ABITRAM, MPHOSPH10, RNU6-1216P, MAILR, COX18, ADNP, MCEE, PYROXD1, ADNP-AS1, C12orf56, SLFNL1, SHISA4, MTRR, RNA5SP96, RNU6-28P, CENPF, PRELID3B,
ZC3H14, SASS6, PAK6, CDK5R1, MARS1, RNA5SP319, ARL9, TRMT13, HNRNPR, MATCAP2, SFTPB, RNU6-88P, LRRC10, KIF2C, RBM15B, WEE1, CAPN7, NOA1, RN7SL306P, RPRD2, ANLN, IPO9-AS1, SAR1B, MAPK6, CCDC62,
MIR1226, PWP1, CAMLG, PARP1, SEC24A, BCCIP, TOM1, THAP2, PSIP1, IPO9, SRSF11, HNRNPC, CCNH, UROS, LRRC40, RNY1P10, PSEN1, LINC01963, TTC17, WDR36, BGLAP, PSMA3, MYLK2, GHRH, PKM,
ZRANB2, ZRANB2-DT, PEX12, RNU6-1092P, POLR2B, MIR7-1, PHKG2, RNU6-1154P, RN7SKP163, MMP21, HBQ1, SART3, USP22, VPS9D1, ARPC1A, PDIA3, MIR942, DDX27, CHD2, ZFAS1, SNORD66, RPS8, AMPD1, CSPG5, POP1,
AP3M1, TPRA1, RIDA, MCM2, TCTN2, ZNFX1, RN7SKP287, ADK, OGA, MRAP, RBM27, WAC-AS1, CHRAC1, SMARCD2, RNF181, RNU6-103P, MROH8, PSMG1, SNORD55, RNU6-1156P, WAC, HMGXB4, KDM5C-IT1, ZNF276, PABPC4,
AP2B1, SNORA29, RNA5SP226, KCNIP2-AS1, SNORD12C, DNAJC28, DDX19A, CSTF1, AURKA, COX20, ZBTB47, ISCU, SNORD46, PDCD2, INPP5B, PDZD9, NELFCD, RNU6-1336P, RNA5SP395, MCM3, NME2, RAD54L, SLIRP, RNA5SP115, NDUFAF1,
ALKBH1, MTRNR2L3, EVPL, EIF3G, CLIP1-AS1, MIR4484, DENR, RN7SL371P, MIR555, SEC23IP, SLC7A6, OTUD4, RN7SKP98, MCMBP, EP300-AS1, NPM3, RPS15A, FBXO21, MOB1A, PRDM4, IDI1, REEP2, DYNC1H1, PSMA3-AS1, ARMH4,
CHD1, TFG, ZNF410, AFG3L2, COQ5, PSMD6-AS2, RNA5SP435, TCF25, RPN2, SNORD38A, MIR548L, CBY3, ARID4A, OIP5-AS1, SNORD12B, BSCL2, SNORA14B, ALDH1L2, CHD1-DT, RN7SL37P, LSMEM1, WDR37, FLCN, CPLANE1, RN7SL244P,
CDK2AP1, MIR631, MTRFR, PEA15, SNORD12, ARSI, TOMM20, LUC7L3, SLC5A11, UTP25, ANGPTL7, COPS3, RNU6-31P, MIR4779, ECI1, ICE1, EIF4A3, SORT1, HNRNPK, DCAF1, CD74, RNU6-762P, MCM8, RMI1, PAXIP1-AS2,
CHAF1A, TRMT6, SNORD91A, RN7SL16P, FAM131A, CYP51A1, PPA1, RNPS1, SNORD91B, RNF10, TSLIG2, NDUFS6, PAXIP1, SEC61A2, RAD21-AS1, MRPL36, MIR32, MTHFD2, KLHDC2, EEF1B2, NDUFS1, DNAAF19, MTF1, HERPUD1, CD55,
ANXA9, HDLBP, BRWD1-AS2, MIR548AK, MIR3610, RNU6-826P, PROCA1, GNG3, ATP6V1D, RAD21, ADAT1, GP5, PODXL2, TYMSOS, METAP2, HNRNPUL2, HNRNPUL2-BSCL2, PAXIP1-DT, RNA5SP450, SUDS3, EIF2S1, BCLAF1, EFTUD2, LINC00852, FAM187A,
TXNDC9, TRNT1, DPM1, ANKRD40CL, NKIRAS2, SUPT20H, ACAT1, PSAT1, IWS1, TTC9C, C5orf15, TAF5, F2, TOP3A, RNU6-343P, MOCS3, CCDC138, GHRLOS, TENT4A, IL5RA, FGF8, MOCOS, PSMA5, TYMS, AMFR,
SMCR8, RBM28, RNU6-1016P, C22orf46P, EIF5B, RNU6-106P, ERLIN1, WBP11, PROZ, MIR3677, C12orf60, RNU7-27P, HBA1, ETS2, GJD3, MAP3K12, NPLOC4, MLNR, SUPV3L1, BMS1, SNX14, SH3GL1, TCP1, SLC25A47, SENP1,
PSMD6-AS1, MIR6894, MRPL18, VDAC2, LEAP2, RNU6-824P, C21orf58, PCNT, RNU4-40P, MIRLET7G, USP50, MIR8059, PNPT1, PTPN21, RNU6-19P, SGSM2, TSR1, MIR940, MIR573, RNU6-1029P, SF1, PFKM, SNORD51, RNU7-12P, FARSB,
SEPTIN2, EIF4G1, NARS1, RNU5D-1, RAE1, MORC2-AS1, ATP1A1, DNA2, SNORA41, GTF2I, UGGT1, IAH1, RN7SL498P, ZRANB2-AS1, SAR1A, MIR4746, LINC01585, NAAA, DDX1, ZFC3H1, RNU6-727P, DHX36, USP14, TARBP2, YY1AP1,
DAP3, ATR, AFG2B, GATM, ARMC6, MED13, ILF3, GHRL, SCARNA7, BRWD1-AS1, RNU6-817P, COG7, ZSWIM7, NUP188, QTRT1, HIGD1B, SNORD71, DOLK, UBE2Z, COMTD1, ZNF146, AHSA2P, SUGP2, ILF3-DT, TMEM209,
GASAL1, MTFR2, RBM18, SSMEM1, TTC19, SNORA36A, MIR664B, CANX, WDR6, SNORD69, PTGER3, SNORD7, DDI2, HYKK, PSMD11, KIAA0825, TERF2IP, COXFA4L3, KDM5C, RN7SL644P, CARHSP1, CCDC136, MRRF, TMEM39A, TAOK3,
LINC01018, MASP2, SNORD19B, PBLD, POGLUT1, MELK, NCOA4, QNG1, FAM217A, SNU13, TINCR, CLK1, SLF1, ITPRID2, SNORD19, UTP20, CLCC1, MIR4717, MIR6895, RNU6-1157P, MANF, SNORD90, TMEM39B, RNU6-971P, QRICH1,
MKRN2OS, RNU6-906P, KARS1, USP1, SULT6B1, DBT, NUDT16L1, MIR378I, CALHM1, ACLY, CEBPZOS, STRIP1, NIF3L1, SMCHD1, PPIL3, TRA2A, SNORA68B, SARNP, RNU6ATAC41P, TOPBP1, ODAD4, PCGF6, ORMDL2, IMMT, RNU6-1311P,
PPP1CC, NME5, CXorf38, PPM1M, PYGM, SUMO2, FANCI, NHLH1, HNRNPH3, PRPF6, DDX18, PSMD12, CNOT1, CNIH4, SNORA74A, RNU6-338P, ZDHHC11, RNU6-490P, USP37, CNOT9, KHDRBS1, MIS12, SNORA58, RNU6-298P, SNORA56,
SFI1, MTOR, RNU7-167P, EFCAB8, MIR147B, GALK2, COPS2, ING4, COQ3, PBRM1, LGALS8, NOP14, THOC5, CPSF2, NDUFB1, MCM8-AS1, GRK4, CLNS1A, DKC1, TIAM2, MIR7976, ZNF565, RNU6-437P, SNORA74C-1, VDAC1,
CRLS1, AQP6, DERL2, PPIEL, H2AJ, SDAD1, KIF17, MIR6861, RN7SL519P, SARS1, SAMD10, TAF15, MKRN2, CELSR2, EP400P1, TIAL1, SNORA12, ZNF384, RNA5SP305, TTF2, SLC43A3, RN7SKP97, TBC1D10A, RNU6-853P, FUS,
HSD17B10, MIR6819, TTC28-AS1, RNU6-670P, CHTOP, DHTKD1, GDF9, CRBN, SNAPIN, RUFY2, ZDHHC16, INTS13, ZC3H7B, RNU6-312P, ERCC3, CASS4, CC2D1B, FGFR1OP2, EXOSC1, SNORD89, CDCA8, CDV3, HBA2, UQCRQ, LRCOL1,
AIRIM, EI24, C20orf204, GALR3, CHRNB2, NEMF, CHUK, FAM219B, MAPRE1, PDCD7, TMPRSS12, TWF2, PRAM1, ATP1A1-AS1, PITPNB, MIR1278, USP42, KIF20B, BUD31, RN7SL523P, ART1, RNU6-862P, TIGD6, RNU6-354P, RNA5SP67,
MCM10, BOLA3-DT, SNORA71B, BOLA3, CHST12, PDAP1, TTF1, CCDC157, CSNK2A2, RINT1, RNF111, SDHA, CCDC127, PHLPP2, SOX2-OT, DNAJC19, C6orf120, ITGB1-DT, NOP14-AS1, SF3A1
